Phenotype: normal nuclear envelope morphology
Species: Schizosaccharomyces pombe
Database: PomBase single-locus phenotype annotations
Description: A physical cellular phenotype observed in the vegetative growth phase of the life cycle in which the size, shape, or structure of all or part of the nuclear envelope is normal (i.e. indistinguishable from wild type).
Identifier: FYPO:0003751
Synonyms: normal nuclear envelope morphology during mitotic cell cycle; normal nuclear envelope morphology during vegetative growth
Parent terms: is a normal subcellular component during vegetative growth
Child terms with annotated genes: normal nuclear envelope morphology during mitosis (1); normal nuclear envelope morphology during mitotic interphase (1); imperforate nuclear envelope (1)

Genes whose perturbation gives this phenotype (3):
- alm1 (nucleoporin Alm1): alm1delta (deletion, cell growth assay) PMID:28974540
- npp106 (nucleoporin Npp106): npp106delta (deletion, microscopy) PMID:9372936
- rae1 (nucleoporin Rae1): rae1-167 (unknown, Not assayed or wild type, microscopy) PMID:9372936

Further genes annotated to more specific terms (3):
yop1, tts1, cut12
